Organism: Homo sapiens
Source: Harmonizome dataset Phosphosite Textmining Biological Term Annotations
Set type: biological term
Association: protein-biological term associations by occurrence of biological term in abstracts of publications describing phosphosite on protein
Measurement: association by text-mining

Genes (200):
ETS2, ATXN3, JUNB, SUFU, BMI1, SUDS3, STAT5A, RAD50, RPS6KB1, GSK3B, RFC1, IFNGR1, PPARA, SPRED1, KLF11, TBL1X, PTK2B, VAX2, MEF2D, FOXO3, CREM, ZBED3, LEPR, EIF2S1, NACC1,
PIAS2, PAX6, DAB1, PRKCZ, CASP6, RNF2, CSF1R, TAB2, POLR2A, ELK1, LRP6, ZBTB16, AATF, ATF1, TLE1, HDAC4, MAP2K1, CDKN1B, HSF1, BACH2, SP1, PHB1, SMYD2, JAK1, EIF4E,
RAP1GAP, CREB1, ARHGAP35, KCNIP3, INSR, RPS6, HDAC8, DLG1, SPI1, CXCR4, PDGFRB, RB1, STAT2, AXIN1, GLI1, HDAC1, RELA, BAD, MAPK1, PPP1R12A, FOXO1, YWHAB, HDAC5, SNAI1, PXN,
NPM1, TTK, CDCA8, FGFR3, NRIP1, ANKRD2, PA2G4, RAF1, RPS6KA1, STAT3, TP53, CIC, CTBP1, JDP2, TSC1, KCND2, PTK2, CFLAR, PCGF1, SPRED2, HES1, ARHGAP5, ZNF420, GSK3A, CHEK1,
ERF, MAPT, CBX4, EIF4EBP1, ERCC6L, PPP1R13L, PTEN, CTNNB1, MAPK14, USF1, HES6, BIRC5, HIRA, SPSB1, PGR, SMYD3, EGFR, YY1, JAK2, IL6ST, TBL1XR1, EPOR, HDAC2, CEBPB, APC,
ATM, JUN, CITED2, NCOR1, ASCL1, PCGF6, IRF8, STAT5B, HBP1, MAPKAPK2, PIK3R2, ID2, TSC2, AEBP1, EZH2, NR5A1, MAF1, EEF2K, CFL1, YAP1, NR2C1, MTOR, FYN, ITCH, ZBTB4,
CIITA, STK38L, H3C1, ETV6, NDC80, GRIA1, AKT1, PHB2, HORMAD2, H2AX, MAD2L1, CPEB1, HHEX, MEF2C, ETS1, CTCF, NR2C2, NCOR2, NSD2, STAT1, MYC, ARID4A, LATS1, GOLGA3, HORMAD1,
ULK3, SRC, PRLR, ZBTB17, GLI3, CUX1, BASP1, EIF4G1, GATA4, SOCS3, NCOA3, ESR1, NUAK1, MAPK3, ACP1, GHR, BCLAF1, TRIM28, BCAR1, CSF3R, ERBB2, CUEDC2, AK7, DDX5, SGK3

Gene set: repressor-proteins
